# liver abscess

Organism: Mus musculus
Source: Mouse Genome Informatics, Mammalian Phenotype annotations of single-gene genotypes

collection of purulent exudate within the liver as a result of infection by bacteria, protozoa, or other agents

Genes whose perturbation gives this phenotype (5):
- Ank1 (ankyrin 1, erythroid): Ank1<ity16>/Ank1<ity16> PMID:23390527
- Ncf1 (neutrophil cytosolic factor 1): Ncf1<tm1Hbd>/Ncf1<tm1Hbd> PMID:11733538
- Ifngr1 (interferon gamma receptor 1): Ifngr1<tm1Agt>/Ifngr1<tm1Agt> PMID:21709234
- Trpm2 (transient receptor potential cation channel, subfamily M, member 2): Trpm2<tm1.1Alp>/Trpm2<tm1.1Alp> PMID:21709234
- Cyrib (CYFIP related Rac1 interactor B): Cyrib<m1Ivdi>/Cyrib<m1Ivdi> PMID:31285585

Identifier: MP:0003332
Synonyms: hepatic abscess
Parent terms: is a abnormal liver morphology
